Organism: Mus musculus
Source: RegNetwork

Targets (293):
1110004F10Rik, 1110065P20Rik, 1700037C18Rik, 4930503L19Rik, 4933439C10Rik, 6030498E09Rik, A630012P03Rik, Abca1, Abcb8, Abcc3, Abl2, Actr5, Adgrb2, Agbl5, AI118078, AI597479, Akap10, Alkbh5, Ank3, Ankfy1, Ap2m1, Aqp5, Arhgap17, Arhgap44, Arhgef12,
Arid3b, Arpc5, Atg2a, Atl2, Atxn7, Atxn7l3, Avpi1, Baz2a, BC024479, Bnc2, Brpf1, Bud13, Ca2, Cabcoco1, Cabp1, Cacna2d2, Cadm1, Calb1, Calm1, Camk2n2, Camta1, Caprin1, Catsper4, Cbx7, Ccdc22,
Ccdc28a, Ccdc88b, Cdc42bpg, Cdc50a, Cds2, Cebpzos, Celsr2, Chd1l, Cib1, Cnbp, Cnot6, Crtc2, Ctdspl2, Cyp27a1, Cytl1, D430041D05Rik, Dapk1, Dbx2, Dcaf10, Dcaf7, Ddx25, Dele1, Dennd2c, Dennd5b, Dio2,
Dixdc1, Dnaja1, Dnajc13, Dnajc7, Dpy19l3, Dusp7, Dyrk1a, Edc4, Efnb3, Egr3, Eln, Emc3, Emc4, Ephb1, Ern1, Ets1, Etv1, Etv6, Fam229b, Fam78b, Fat4, Fbxo44, Fbxw2, Fgf1, Fgf17,
Fhdc1, Fli1, Flrt3, Foxd2, Fubp1, Gba2, Gfra3, Gls2, Glyctk, Gmeb2, Gpam, Gpx7, Grb7, Grn, H13, Hacl2, Hap1, Heg1, Hgf, Hnrnpul2, Hoxd13, Hycc2, Igf2bp1, Igf2bp3, Igfbp5,
Ikzf3, Il10, Il17rd, Il1rap, Ilf3, Ing5, Ino80d, Ip6k2, Irf2bpl, Isx, Jade2, Kcnc4, Kcne5, Kcnj2, Kcnq5, Kit, Klhdc8b, Kmt2a, Knstrn, Kras, Krt12, Kxd1, Lamc1, Lamc2, Lamp2,
Lgr4, Lmcd1, Lmod1, Lrrc57, Lrrc8a, Lrrn2, Luzp1, Luzp2, Maf1, Map1a, Map1lc3a, Mapk10, Marcksl1, Mark2, Max, Mbtd1, Mcl1, Me3, Med14, Mllt6, Mon1a, Mycn, Nags, Nav3, Ncmap,
Nebl, Neo1, Nfasc, Nova1, Npas4, Nufip2, Nup160, Otud7a, Padi6, Pcnx1, Pde10a, Pde4b, Phactr1, Phc3, Pigh, Pik3ip1, Pikfyve, Piwil1, Plag1, Plagl2, Plau, Plch1, Plxnc1, Pomp, Ppp2r5c,
Ppp3ca, Prr14l, Psg21, Psg22, Psg27, Pten, Ptprf, Pxylp1, Rab27a, Rab6b, Raet1d, Ramp3, Rbfox1, Rc3h2, Rev3l, Rfx2, Rgl1, Rgs9, Riox1, Rnf20, Rnf222, Rsf1, Runx1t1, Scamp5, Selenon,
Septin3, Siah1a, Siah1b, Sigmar1, Simc1, Slc10a6, Slc39a5, Slc43a2, Slco2a1, Smim10l2a, Smim45, Snta1, Snx27, Sohlh2, Son, Sorcs1, Sos2, Sox30, Sox5, Spata7, Spdya, Sphk2, Spr, Srsf6, St6galnac3,
Stmn1, Stx16, Stx1a, Stx5a, Supt6, Syt1, Taok1, Taok2, Tbl1xr1, Tcf4, Tgfb2, Tgfbr3, Thap11, Timm8a1, Timm8b, Tmc1, Tmem134, Tmem181a, Tmem260, Tnrc6b, Tpm2, Trib2, Trp53, Tspyl5, Tymp,
Ubp1, Ugp2, Usp3, Uvrag, Vps33b, Vrtn, Wdfy3, Wdr27, Wdr82, Ypel5, Ywhaz, Zc3h11a, Zfp212, Zfp282, Zfp365, Zhx3, Zic3, Znrf1

Regulator: mmu-miR-193b-3p
